epithelial to mesenchymal transition
Homo sapiens, Harmonizome dataset GO Biological Process Annotations 2025

A transition where an epithelial cell loses apical/basolateral polarity, severs intercellular adhesive junctions, degrades basement membrane components and becomes a migratory mesenchymal cell. (Gene Ontology, GO_0001837)

Link: http://amigo.geneontology.org/amigo/term/GO:0001837
Set type: biological process
Association: gene-biological process associations from curated gene annotations
Measurement: association by literature curation

Genes (52):
- OLFM1 (olfactomedin 1)
- LOXL2 (lysyl oxidase like 2)
- SLC39A10 (solute carrier family 39 member 10)
- TGFB2 (transforming growth factor beta 2)
- TGFBR3L (transforming growth factor beta receptor 3 like)
- CTNNB1 (catenin beta 1)
- IGF1 (insulin like growth factor 1)
- LOXL3 (lysyl oxidase like 3)
- HEYL (hes related family bHLH transcription factor with YRPW motif like)
- WNT4 (Wnt family member 4)
- AMELX (amelogenin X-linked)
- RBPJ (recombination signal binding protein for immunoglobulin kappa J region)
- HNRNPAB (heterogeneous nuclear ribonucleoprotein A/B)
- TASOR (transcription activation suppressor)
- TRIM28 (tripartite motif containing 28)
- NOG (noggin)
- EOMES (eomesodermin)
- HIF1A (hypoxia inducible factor 1 subunit alpha)
- FOXF2 (forkhead box F2)
- HEY1 (hes related family bHLH transcription factor with YRPW motif 1)
- LIMS1 (LIM zinc finger domain containing 1)
- TGFBR3 (transforming growth factor beta receptor 3)
- SACK1D (scaffolding CK1 anchoring protein D)
- NOTCH1 (notch receptor 1)
- WNT5A (Wnt family member 5A)
- AKNA (AT-hook transcription factor)
- HMGA2 (high mobility group AT-hook 2)
- BMP2 (bone morphogenetic protein 2)
- S100A4 (S100 calcium binding protein A4)
- NOTCH4 (notch receptor 4)
- TGFB1 (transforming growth factor beta 1)
- DLG5 (discs large MAGUK scaffold protein 5)
- SOX9 (SRY-box transcription factor 9)
- FGFR1 (fibroblast growth factor receptor 1)
- TBX3 (T-box transcription factor 3)
- CUL7 (cullin 7)
- SNAI2 (snail family transcriptional repressor 2)
- TGFBR1 (transforming growth factor beta receptor 1)
- DDX5 (DEAD-box helicase 5)
- DDX17 (DEAD-box helicase 17)
- SNAI1 (snail family transcriptional repressor 1)
- LEF1 (lymphoid enhancer binding factor 1)
- ROCK1 (Rho associated coiled-coil containing protein kinase 1)
- SMAD4 (SMAD family member 4)
- HEY2 (hes related family bHLH transcription factor with YRPW motif 2)
- ROCK2 (Rho associated coiled-coil containing protein kinase 2)
- GSK3B (glycogen synthase kinase 3 beta)
- BMP7 (bone morphogenetic protein 7)
- SLC39A6 (solute carrier family 39 member 6)
- TGFBR2 (transforming growth factor beta receptor 2)
- NCAM1 (neural cell adhesion molecule 1)
- SOS1 (SOS Ras/Rac guanine nucleotide exchange factor 1)
